# Herpetic meningoencephalitis

Organism: Homo sapiens
Source: DisGeNET, curated associations
Class: Disease or Syndrome

Associated genes (6):
- TLR3 (toll like receptor 3): score 0.50; CTD, ORPHANET; 1 papers
- TRAF3 (TNF receptor associated factor 3): score 0.50; CTD, ORPHANET; 1 papers
- UNC93B1 (unc-93B1 regulator of TLR signaling): score 0.50; CTD, ORPHANET; 1 papers
- TICAM1 (TIR domain containing adaptor molecule 1): score 0.50; CTD, ORPHANET; 1 papers
- IRF3 (interferon regulatory factor 3): score 0.30; CTD; 0 papers
- TBK1 (TANK binding kinase 1): score 0.30; ORPHANET; 1 papers

UMLS: C0019385
